# cortical plate (part 1 of 5)

Organism: Mus musculus
Source: Alliance of Genome Resources curated wild-type expression
Aspect: anatomical structure

Genes expressed here (2464):
- 1700025G04Rik: (TS22, RNA in situ) PMID:34321999
- 2310067E19Rik: (TS22, RNA in situ) PMID:34321999
- 4921524J17Rik: (TS20, RNA in situ) PMID:20436479; (TS22, RNA in situ) PMID:20436479; 2 more
- 5031439G07Rik: (TS22, RNA in situ) PMID:34321999
- 6430548M08Rik: (TS20, RNA in situ) PMID:20436479; (TS24, RNA in situ) PMID:20436479; 2 more
- 8430408J09Rik: (TS22, RNA in situ) PMID:34321999
- 9130024F11Rik: (TS22, RNA in situ) PMID:20798045; (TS22, RNA in situ) PMID:34321999
- 9330159F19Rik: (TS22, RNA in situ) PMID:34321999
- A130010J15Rik: (TS22, RNA in situ) PMID:19521500
- A130014H13Rik: (TS22, RNA in situ) PMID:34321999
- Aatf: (TS22, RNA in situ) PMID:34321999
- Abat: (TS22, RNA in situ) PMID:19521500
- Abca7 (ATP-binding cassette, sub-family A member 7): (TS22, RNA in situ) PMID:34321999
- Abcc5: (TS22, RNA in situ) PMID:34321999
- Abcc8: (TS22, RNA in situ) PMID:34321999
- Abcd1: (TS22, RNA in situ) PMID:34321999
- Abcd3: (TS22, RNA in situ) PMID:34321999
- Abhd17c: (TS22, RNA in situ) PMID:19521500
- Abhd2: (TS22, RNA in situ) PMID:34321999
- Abhd6 (abhydrolase domain containing 6): (TS22, RNA in situ) PMID:34321999
- Abi2 (abl interactor 2): (TS24, RNA in situ) PMID:10995551
- Abr: (TS22, RNA in situ) PMID:34321999
- Abracl: (TS22, RNA in situ) PMID:34321999
- Abtb3: (TS22, RNA in situ) PMID:34321999
- Acadsb: (TS22, RNA in situ) PMID:34321999
- Acap3: (TS22, RNA in situ) PMID:34321999
- Acbd5: (TS22, RNA in situ) PMID:34321999
- Acin1 (apoptotic chromatin condensation inducer 1): (TS24, RNA in situ) PMID:15226823
- Ackr1 (atypical chemokine receptor 1): (TS22, RNA in situ) PMID:34321999
- Ackr3: (TS23, RNA in situ) PMID:21220100; (TS23, RNA in situ) PMID:20681075; 3 more
- Acly: (TS22, RNA in situ) PMID:34321999
- Acot7: (TS22, RNA in situ) PMID:34321999
- Acot9: (TS22, RNA in situ) PMID:34321999
- Acsl6: (TS22, RNA in situ) PMID:34321999
- Actl6a: (TS22, RNA in situ) PMID:34321999
- Actl6b: (TS22, RNA in situ) PMID:34321999; (TS22, RNA in situ) PMID:30186101
- Actr3: (TS22, RNA in situ) PMID:34321999
- Actr3b: (TS22, RNA in situ) PMID:34321999
- Acvr1: (TS26, RNA in situ) PMID:18055048; (TS20, RNA in situ) PMID:20436479; 4 more
- Acvr1b: (TS22, RNA in situ) PMID:34321999
- Adam11: (TS22, RNA in situ) PMID:34321999
- Adam17: (TS22, immunohistochemistry) PMID:23755270; (TS24, immunohistochemistry) PMID:23755270; 2 more
- Adam19: (TS22, RNA in situ) PMID:34321999
- Adam23: (TS22, RNA in situ) PMID:34321999
- Adamts18: (TS22, RNA in situ) PMID:34321999
- Adamts2: (TS24, RNA in situ) PMID:20436479; (TS20, RNA in situ) PMID:20436479; 1 more
- Adamts4: (TS25, RNA in situ) PMID:22819337
- Adamts5: (TS22, RNA in situ) PMID:34321999
- Adar: (TS22, RNA in situ) PMID:34321999
- Adcy1: (TS22, RNA in situ) PMID:34321999; (TS23, RNA in situ) PMID:15844169; 1 more
- Adcy3: (TS22, RNA in situ) PMID:34321999
- Adcy8: (TS23, RNA in situ) PMID:15844169
- Adcyap1: (TS24, RNA in situ) PMID:20436479; (TS20, RNA in situ) PMID:20436479; 2 more
- Adcyap1r1: (TS22, RNA in situ) PMID:34321999
- Add1: (TS22, RNA in situ) PMID:34321999
- Add2: (TS22, RNA in situ) PMID:19521500; (TS22, RNA in situ) PMID:34321999
- Adgra2: (TS22, RNA in situ) PMID:34321999
- Adgrb3: (TS22, RNA in situ) PMID:19521500
- Adgrl1: (TS26, immunohistochemistry) PMID:36453010
- Adgrv1: (TS20, RNA in situ) PMID:20436479; (TS24, RNA in situ) PMID:20436479; 1 more
- Adk: (TS24, immunohistochemistry) PMID:33863781
- Ado: (TS22, RNA in situ) PMID:34321999
- Adss1: (TS22, RNA in situ) PMID:20798045; (TS22, RNA in situ) PMID:34321999
- Adss2: (TS22, RNA in situ) PMID:34321999
- Aff1: (TS24, RNA in situ) PMID:19000783
- Aff2: (TS22, RNA in situ) PMID:34321999; (TS24, RNA in situ) PMID:19000783; 1 more
- Aff3: (TS24, RNA in situ) PMID:12079280; (TS22, RNA in situ) PMID:34321999; 1 more
- Afp: (TS22, RNA in situ) PMID:34321999
- Agap3: (TS22, RNA in situ) PMID:34321999
- Ager: (TS24, immunohistochemistry) PMID:19679874
- Aggf1: (TS22, RNA in situ) PMID:34321999
- Agrn: (TS22, RNA in situ) PMID:11018052
- Ahi1: (TS22, RNA in situ) PMID:34321999
- Ahsa2: (TS22, RNA in situ) PMID:34321999
- AI593442: (TS22, RNA in situ) PMID:34321999
- Aifm1: (TS22, RNA in situ) PMID:34321999
- Ajuba: (TS22, RNA in situ) PMID:34321999
- Akap6: (TS22, RNA in situ) PMID:34321999
- Akap9: (TS22, RNA in situ) PMID:34321999
- Akna: (TS22, RNA in situ) PMID:34321999
- Akr1b1: (TS22, RNA in situ) PMID:34321999
- Akt1: (TS22, RNA in situ) PMID:34321999; (TS27, immunohistochemistry) PMID:23897647
- Akt2 (Akt serine/threonine kinase 2): (TS22, RNA in situ) PMID:34321999
- Akt3: (TS22, RNA in situ) PMID:34321999
- Alcam: (TS22, RNA in situ) PMID:34321999
- Aldh1b1: (TS22, RNA in situ) PMID:34321999
- Aldh2: (TS22, RNA in situ) PMID:34321999
- Aldh7a1: (TS22, RNA in situ) PMID:34321999
- Aldoa: (TS22, RNA in situ) PMID:34321999
- Aldoc (aldolase C, fructose-bisphosphate): (TS22, RNA in situ) PMID:34321999
- Alg9: (TS22, RNA in situ) PMID:34321999
- Alk: (TS23, immunohistochemistry) PMID:16458083; (TS24, immunohistochemistry) PMID:16458083
- Alkal2: (TS23, RNA in situ) PMID:37291945
- Alox5ap: (TS22, RNA in situ) PMID:34321999
- Amer3: (TS22, RNA in situ) PMID:34321999; (TS22, RNA in situ) PMID:20503382; 1 more
- Amph: (TS22, RNA in situ) PMID:34321999
- Amz2 (archaelysin family metallopeptidase 2): (TS22, RNA in situ) PMID:34321999
- Anapc7: (TS22, RNA in situ) PMID:34321999
- Ank2: (TS22, RNA in situ) PMID:34321999
- Ank3: (TS22, RNA in situ) PMID:34321999
- Ankk1: (TS22, immunohistochemistry) PMID:27166167
- Ankrd11: (TS24, immunohistochemistry) PMID:25556659; (TS22, RNA in situ) PMID:34321999; 1 more
- Ankrd17: (TS22, RNA in situ) PMID:19521500
- Ankrd34a: (TS22, RNA in situ) PMID:34321999
- Ap1g1 (adaptor protein complex AP-1, gamma 1 subunit): (TS23, immunohistochemistry) PMID:11591131
- Ap1m1: (TS27, RNA in situ) PMID:11591131
- Ap1m2: (TS27, RNA in situ) PMID:11591131
- Ap2b1 (adaptor-related protein complex 2, beta 1 subunit): (TS22, RNA in situ) PMID:34321999; (TS23, immunohistochemistry) PMID:11591131
- Ap3b2: (TS22, RNA in situ) PMID:34321999
- Ap3m2: (TS22, RNA in situ) PMID:34321999
- Ap4b1: (TS22, RNA in situ) PMID:34321999
- Ap4m1: (TS24, RNA in situ) PMID:19559397; (TS26, RNA in situ) PMID:19559397
- Apba2 (amyloid beta precursor protein binding family A member 2): (TS22, RNA in situ) PMID:34321999
- Apbb2: (TS22, RNA in situ) PMID:34321999
- Apc (APC, WNT signaling pathway regulator): (TS22, RNA in situ) PMID:34321999
- Apc2: (TS21, RNA in situ) PMID:15018807
- Aplp1: (TS22, RNA in situ) PMID:34321999; (TS23, RNA in situ) PMID:10460257
- Apoc1 (apolipoprotein C-I): (TS22, RNA in situ) PMID:34321999
- App: (TS22, RNA in situ) PMID:34321999
- Aqp11: (TS22, RNA in situ) PMID:34321999
- Araf: (TS22, RNA in situ) PMID:34321999
- Arf3: (TS22, RNA in situ) PMID:34321999
- Arf4: (TS25, immunohistochemistry) PMID:37848288
- Arf5: (TS25, immunohistochemistry) PMID:37848288
- Arfgef2: (TS22, immunohistochemistry) PMID:16320251; (TS24, RNA in situ) PMID:16320251; 1 more
- Arfgef3: (TS22, RNA in situ) PMID:34321999
- Arg2 (arginase type II): (TS22, RNA in situ) PMID:20798045; (TS22, RNA in situ) PMID:34321999
- Arhgap1: (TS22, RNA in situ) PMID:34321999
- Arhgap15: (TS22, knock-in reporter) PMID:36568982
- Arhgap21: (TS22, RNA in situ) PMID:34321999
- Arhgap29: (TS22, RNA in situ) PMID:34321999
- Arhgap35: (TS26, RNA in situ) PMID:11044403; (TS20, RNA in situ) PMID:11044403; 2 more
- Arhgdia: (TS24, RNA in situ) PMID:16054116; (TS27, RNA in situ) PMID:16054116; 1 more
- Arhgdib: (TS22, RNA in situ) PMID:19521500
- Arhgdig: (TS27, RNA in situ) PMID:16054116; (TS22, RNA in situ) PMID:16054116; 1 more
- Arhgef1: (TS24, immunohistochemistry) PMID:27923664; (TS22, RNA in situ) PMID:34321999
- Arhgef25: (TS22, RT-PCR) PMID:21873192
- Arhgef7: (TS24, RNA in situ) PMID:12799088; (TS22, RNA in situ) PMID:34321999
- Arhgef9: (TS22, RNA in situ) PMID:11168555; (TS26, RNA in situ) PMID:11168555
- Arid1a: (TS22, RNA in situ) PMID:30186101; (TS22, RNA in situ) PMID:34321999
- Arid1b: (TS22, RNA in situ) PMID:30186101; (TS22, RNA in situ) PMID:34321999
- Arid2 (AT-rich interaction domain 2): (TS22, RNA in situ) PMID:30186101; (TS22, RNA in situ) PMID:34321999
- Ark2c: (TS22, RNA in situ) PMID:34321999
- Arl6ip5: (TS22, RNA in situ) PMID:19521500; (TS22, RNA in situ) PMID:34321999
- Arl8a: (TS22, RNA in situ) PMID:34321999
- Arl8b: (TS22, RNA in situ) PMID:34321999
- Armc6: (TS22, RNA in situ) PMID:34321999
- Arnt: (TS25, RNA in situ) PMID:12502753
- Arnt2: (TS25, RNA in situ) PMID:12502753; (TS22, RNA in situ) PMID:34321999
- Arpc5: (TS22, RNA in situ) PMID:19521500
- Arpp21: (TS22, RNA in situ) PMID:34321999
- Arrb1: (TS22, RNA in situ) PMID:34321999
- Arx: (TS20, RNA in situ) PMID:20436479; (TS26, immunohistochemistry) PMID:12379852; 6 more
- Ash1l: (TS22, RNA in situ) PMID:34321999
- Ash2l: (TS22, RNA in situ) PMID:34321999; (TS22, RNA in situ) PMID:30186101
- Asl: (TS22, RNA in situ) PMID:34321999
- Asns: (TS22, RNA in situ) PMID:24139043; (TS22, RNA in situ) PMID:34321999
- Aspm: (TS24, RNA in situ) PMID:12351193
- Aspn: (TS22, RNA in situ) PMID:34321999
- Asxl3 (ASXL transcriptional regulator 3): (TS22, RNA in situ) PMID:34321999
- Atat1: (TS22, RNA in situ) PMID:34321999
- Atcay: (TS22, RNA in situ) PMID:34321999
- Atf4: (TS24, RNA in situ) PMID:20724472
- Atg4c: (TS22, RNA in situ) PMID:34321999
- Atl1: (TS22, RNA in situ) PMID:23999326; (TS26, RNA in situ) PMID:23999326
- Atosa: (TS22, RNA in situ) PMID:34321999
- Atox1: (TS22, RNA in situ) PMID:34321999
- Atp11c: (TS22, RNA in situ) PMID:34321999
- Atp1a2: (TS22, RNA in situ) PMID:34321999
- Atp1a3: (TS22, RNA in situ) PMID:34321999
- Atp1b1: (TS22, RNA in situ) PMID:19521500
- Atp1b3: (TS22, RNA in situ) PMID:34321999
- Atp23: (TS22, RNA in situ) PMID:34321999
- Atp2a2: (TS22, RNA in situ) PMID:34321999
- Atp2b1: (TS22, RNA in situ) PMID:34321999
- Atp2b2: (TS22, RNA in situ) PMID:34321999
- Atp2b3: (TS22, RNA in situ) PMID:34321999; (TS22, RNA in situ) PMID:20798045
- Atp6v0a1 (ATPase, H+ transporting, lysosomal V0 subunit A1): (TS22, RNA in situ) PMID:34321999
- Atp6v1f: (TS22, RNA in situ) PMID:19521500
- Atp7b: (TS22, RNA in situ) PMID:34321999
- Atp8a1: (TS22, RNA in situ) PMID:34321999
- Atp8a2 (ATPase, aminophospholipid transporter-like, class I, type 8A, member 2): (TS22, RNA in situ) PMID:34321999
- Atp8b2: (TS22, RNA in situ) PMID:34321999
- Atp9a: (TS22, RNA in situ) PMID:34321999
- Atraid: (TS22, RNA in situ) PMID:34321999
- Atrx: (TS25, RNA in situ) PMID:7874112; (TS22, RNA in situ) PMID:30186101; 2 more
- Atxn10: (TS22, RNA in situ) PMID:34321999
- Atxn2: (TS24, immunohistochemistry) PMID:11471052
- Auts2: (TS22, RNA in situ) PMID:30186101; (TS22, RNA in situ) PMID:19948250; 2 more
- Avp: (TS20, RNA in situ) PMID:20436479; (TS24, RNA in situ) PMID:20436479; 1 more
- Axin1: (TS22, RNA in situ) PMID:20436479; (TS27, immunohistochemistry) PMID:21940452; 4 more
- B3galt1: (TS22, RNA in situ) PMID:34321999
- B3galt2: (TS22, RNA in situ) PMID:34321999
- B3gat1: (TS23, RNA in situ) PMID:15939374; (TS22, RNA in situ) PMID:34321999
- B3gat2 (beta-1,3-glucuronyltransferase 2): (TS22, RNA in situ) PMID:34321999
- B3gnt5: (TS25, RNA in situ) PMID:11384981
- B4galnt1: (TS22, RNA in situ) PMID:20798045; (TS22, RNA in situ) PMID:34321999
- B4galt6 (UDP-Gal:betaGlcNAc beta 1,4-galactosyltransferase, polypeptide 6): (TS22, RNA in situ) PMID:34321999
- Bace1: (TS22, RNA in situ) PMID:34321999
- Bach1 (BTB and CNC homology 1, basic leucine zipper transcription factor 1): (TS22, RNA in situ) PMID:34321999
- Bach2: (TS22, RNA in situ) PMID:34321999
- Bahcc1: (TS22, RNA in situ) PMID:34321999
- Baiap2: (TS22, RNA in situ) PMID:34321999
- Bap1: (TS22, RNA in situ) PMID:34321999
- Bax: (TS22, RNA in situ) PMID:34321999
- Baz1b: (TS22, RNA in situ) PMID:30186101; (TS22, RNA in situ) PMID:34321999
- Bbln: (TS22, RNA in situ) PMID:34321999
- Bbs2: (TS22, RNA in situ) PMID:34321999
- Bbs9: (TS22, RNA in situ) PMID:34321999
- BC005537: (TS22, RNA in situ) PMID:34321999
- Bcat1: (TS22, RNA in situ) PMID:17150414; (TS22, RNA in situ) PMID:19521500
- Bckdhb (branched chain ketoacid dehydrogenase E1, beta polypeptide): (TS22, RNA in situ) PMID:34321999
- Bcl11a: (TS23, immunohistochemistry) PMID:25972180; (TS25, immunohistochemistry) PMID:25972180; 1 more
- Bcl11b: (TS22, RNA in situ) PMID:30186101; (TS22, RNA in situ) PMID:34321999; 21 more
- Bcl2 (B cell leukemia/lymphoma 2): (TS22, RNA in situ) PMID:34321999; (TS24, immunohistochemistry) PMID:8030757; 2 more
- Bcl2a1a (B cell leukemia/lymphoma 2 related protein A1a): (TS23, RNA in situ) PMID:8952545
- Bcl2l2 (BCL2-like 2): (TS22, RNA in situ) PMID:34321999
- Bcl6: (TS22, immunohistochemistry) PMID:23160044; (TS22, RNA in situ) PMID:34321999; 6 more
- Bcl7a: (TS22, RNA in situ) PMID:34321999; (TS22, RNA in situ) PMID:30186101
- Bcor (BCL6 interacting corepressor): (TS22, RNA in situ) PMID:20436479; (TS24, RNA in situ) PMID:20436479; 1 more
- Bdh1: (TS22, RNA in situ) PMID:34321999
- Bdnf (brain derived neurotrophic factor): (TS24, immunohistochemistry) PMID:12798291
- Bend6: (TS21, immunohistochemistry) PMID:23571214; (TS22, RT-PCR) PMID:21873192; 1 more
- Bex1: (TS22, RNA in situ) PMID:34321999
- Bex2: (TS22, RNA in situ) PMID:19521500
- Bhlhb9 (basic helix-loop-helix domain containing, class B9): (TS24, RNA in situ) PMID:20436479; (TS22, RNA in situ) PMID:20436479; 1 more
- Bhlhe22: (TS22, RNA in situ) PMID:21966449; (TS22, RNA in situ) PMID:34321999; 5 more
- Bhlhe40: (TS22, RNA in situ) PMID:34321999
- Bicd1: (TS22, RNA in situ) PMID:34321999
- Bicral: (TS22, RNA in situ) PMID:34321999
- Bid: (TS22, RNA in situ) PMID:34321999
- Bkgd: (TS22, RNA in situ) PMID:34321999
- Blk: (TS20, immunohistochemistry)
- Bmerb1: (TS25, RNA in situ) PMID:25099998; (TS25, immunohistochemistry) PMID:25099998
- Bmi1: (TS22, RNA in situ) PMID:20798045; (TS22, RNA in situ) PMID:34321999; 2 more
- Bmp4: (TS22, RNA in situ) PMID:20436479; (TS24, RNA in situ) PMID:20436479; 1 more
- Bmper: (TS20, RNA in situ) PMID:20436479; (TS24, RNA in situ) PMID:20436479; 1 more
- Bmpr1a: (TS22, RNA in situ) PMID:34321999
- Bmpr2: (TS22, RNA in situ) PMID:34321999
- Bok: (TS23, RNA in situ) PMID:9535847
- Brd7: (TS22, RNA in situ) PMID:30186101; (TS22, RNA in situ) PMID:34321999
- Brd9: (TS22, RNA in situ) PMID:34321999; (TS22, RNA in situ) PMID:30186101
- Brinp1: (TS22, RNA in situ) PMID:34321999
- Brinp2: (TS22, RNA in situ) PMID:34321999
- Brpf1: (TS22, RNA in situ) PMID:30186101; (TS22, RNA in situ) PMID:34321999
- Bsg: (TS21, RNA in situ) PMID:9572580; (TS22, RNA in situ) PMID:19521500
- Bsn: (TS22, RNA in situ) PMID:34321999
- Btbd17: (TS22, RNA in situ) PMID:34321999
- Btbd9: (TS22, RNA in situ) PMID:34321999
- Bzw2: (TS24, RNA in situ) PMID:18055048; (TS26, RNA in situ) PMID:18055048
- C130026L21Rik: (TS22, RNA in situ) PMID:34321999
- C1ql3: (TS22, RNA in situ) PMID:34321999
- C2cd2l: (TS22, RNA in situ) PMID:34321999
- C3 (complement component 3): (TS24, immunohistochemistry) PMID:28462915
- Ca11: (TS22, RNA in situ) PMID:34321999
- Ca12: (TS22, RNA in situ) PMID:34321999
- Cables1: (TS26, immunohistochemistry) PMID:10896159
- Cacna1c: (TS22, RNA in situ) PMID:34321999
- Cacna1d: (TS22, RNA in situ) PMID:34321999
- Cacna1e: (TS22, RNA in situ) PMID:34321999
- Cacna1h: (TS22, RNA in situ) PMID:34321999
- Cacna2d1: (TS26, RNA in situ) PMID:18055048; (TS22, RNA in situ) PMID:34321999; 2 more
- Cacnb3: (TS22, RNA in situ) PMID:34321999
- Cacnb4: (TS22, RNA in situ) PMID:34321999
- Cacng2: (TS22, RNA in situ) PMID:34321999
- Cadm1: (TS24, immunohistochemistry) PMID:15862624; (TS26, immunohistochemistry) PMID:15862624; 3 more
- Cadm3: (TS22, RNA in situ) PMID:34321999
- Cadps: (TS22, RNA in situ) PMID:34321999
- Calb1: (TS23, immunohistochemistry) PMID:29659809; (TS26, immunohistochemistry) PMID:15371303; 4 more
- Calb2 (calbindin 2): (TS22, immunohistochemistry) PMID:19185337; (TS22, immunohistochemistry) PMID:11344260; 4 more
- Calcoco1 (calcium binding and coiled coil domain 1): (TS22, RNA in situ) PMID:34321999
- Camk1d: (TS21, RNA in situ) PMID:17056143; (TS23, RNA in situ) PMID:17056143
- Camk1g: (TS22, RNA in situ) PMID:34321999
- Camk2b: (TS22, RNA in situ) PMID:34321999
- Camk2g: (TS22, RNA in situ) PMID:34321999
- Camk2n1: (TS27, RNA in situ) PMID:20693275; (TS25, RNA in situ) PMID:20693275; 1 more
- Camk4: (TS22, RNA in situ) PMID:34321999
- Camkk1: (TS22, RNA in situ) PMID:20798045
- Camkk2: (TS22, RNA in situ) PMID:34321999
- Camkv: (TS22, RNA in situ) PMID:34321999
- Caml (calcium modulating ligand): (TS22, RNA in situ) PMID:34321999
- Camsap1: (TS26, RNA in situ) PMID:36283405
- Camsap2: (TS22, RNA in situ) PMID:34321999; (TS27, immunohistochemistry) PMID:32839317
- Camsap3: (TS22, RNA in situ) PMID:34321999
- Cap2: (TS22, RNA in situ) PMID:34321999
- Capn7 (calpain 7): (TS24, RNA in situ) PMID:20436479; (TS20, RNA in situ) PMID:20436479; 1 more
- Carhsp1: (TS22, RNA in situ) PMID:34321999
- Casc3: (TS20, immunohistochemistry) PMID:27780844
- Cask: (TS22, RNA in situ) PMID:34321999
- Casp3: (TS26, immunohistochemistry) PMID:35090564; (TS26, immunohistochemistry) PMID:31796586; 4 more
- Casp9: (TS22, RNA in situ) PMID:34321999
- Cat: (TS22, RNA in situ) PMID:34321999
- Cav1: (TS23, RNA in situ) PMID:29379878
- Cbfa2t2: (TS22, RNA in situ) PMID:34321999
- Cblb: (TS22, RNA in situ) PMID:34321999
- Cbr3: (TS22, RNA in situ) PMID:20798045
- Cbx2: (TS26, RNA in situ) PMID:16786585; (TS21, immunohistochemistry) PMID:16786585; 1 more
- Cbx4: (TS26, RNA in situ) PMID:16786585; (TS21, RNA in situ) PMID:16786585; 2 more
- Cbx5 (chromobox 5): (TS22, RNA in situ) PMID:34321999; (TS22, RNA in situ) PMID:30186101
- Cbx6: (TS22, RNA in situ) PMID:30186101; (TS22, RNA in situ) PMID:34321999
- Cbx7: (TS21, RNA in situ) PMID:16786585; (TS26, RNA in situ) PMID:16786585
- Cbx8 (chromobox 8): (TS21, RNA in situ) PMID:16786585; (TS26, RNA in situ) PMID:16786585
- Cc2d1a: (TS20, RNA in situ) PMID:16033914; (TS24, RNA in situ) PMID:16033914
- Ccdc106: (TS22, RNA in situ) PMID:20798045
- Ccdc141: (TS26, immunohistochemistry) PMID:20956536; (TS26, RNA in situ) PMID:20956536
- Ccdc166: (TS22, RNA in situ) PMID:34321999
- Ccdc80: (TS22, RNA in situ) PMID:34321999
- Cck: (TS27, immunohistochemistry) PMID:10920050
- Ccl27a: (TS22, RNA in situ) PMID:34321999
- Ccl9: (TS22, RNA in situ) PMID:34321999
- Ccm2: (TS22, RNA in situ) PMID:16455310
- Ccnd1: (TS25, immunohistochemistry) PMID:16627858; (TS27, immunohistochemistry) PMID:16627858; 3 more
- Ccnd2: (TS24, RNA in situ) PMID:20436479; (TS22, immunohistochemistry) PMID:16627858; 3 more
- Ccne1: (TS22, RNA in situ) PMID:20863901; (TS22, immunohistochemistry) PMID:20863901
- Ccng2: (TS22, RNA in situ) PMID:34321999
- Ccnl2: (TS22, RNA in situ) PMID:34321999
- Ccser1 (coiled-coil serine rich 1): (TS22, RNA in situ) PMID:34321999
- Cct2: (TS22, RNA in situ) PMID:34321999
- Cd200: (TS22, RNA in situ) PMID:34321999
- Cd24a: (TS22, RNA in situ) PMID:34321999
- Cd300a: (TS22, RNA in situ) PMID:34321999
- Cd47: (TS22, RNA in situ) PMID:34321999
- Cd99l2: (TS20, RNA in situ) PMID:12706889
- Cdc42: (TS22, RNA in situ) PMID:34321999
- Cdc42ep3 (CDC42 effector protein 3): (TS22, RNA in situ) PMID:34321999
- Cdc42ep4: (TS22, RNA in situ) PMID:34321999
- Cdca7: (TS22, RNA in situ) PMID:34321999; (TS22, RNA in situ) PMID:19521500
- Cdh10: (TS22, RNA in situ) PMID:22102170; (TS25, RNA in situ) PMID:21862448; 2 more
- Cdh11: (TS22, RNA in situ) PMID:22102170; (TS22, RNA in situ) PMID:8853994; 1 more
- Cdh12: (TS24, RNA in situ) PMID:20723620; (TS24, RNA in situ) PMID:22102170; 1 more
- Cdh13: (TS22, RNA in situ) PMID:34321999
- Cdh18 (cadherin 18): (TS22, RNA in situ) PMID:22102170; (TS24, RNA in situ) PMID:22102170; 1 more
- Cdh19: (TS24, RNA in situ) PMID:22102170
- Cdh2: (TS22, RNA in situ) PMID:34321999; (TS25, immunohistochemistry) PMID:31076103
- Cdh20 (cadherin 20): (TS22, RNA in situ) PMID:22102170; (TS24, RNA in situ) PMID:22102170
- Cdh24: (TS22, RNA in situ) PMID:22102170; (TS24, RNA in situ) PMID:22102170
- Cdh4: (TS22, RNA in situ) PMID:9367432; (TS22, RNA in situ) PMID:34321999; 1 more
- Cdh6: (TS24, RNA in situ) PMID:22102170; (TS24, RNA in situ) PMID:15142957; 5 more
- Cdh7: (TS24, RNA in situ) PMID:22102170
- Cdh9: (TS24, RNA in situ) PMID:22102170; (TS22, RNA in situ) PMID:22102170
- Cdk14: (TS22, RNA in situ) PMID:34321999
- Cdk19: (TS22, RNA in situ) PMID:34321999
- Cdk2ap1: (TS22, RNA in situ) PMID:34321999
- Cdk4: (TS22, RNA in situ) PMID:19521500; (TS22, RNA in situ) PMID:34321999; 1 more
- Cdk5: (TS22, RNA in situ) PMID:34321999; (TS25, immunohistochemistry) PMID:31076103; 2 more
- Cdk5r1: (TS23, RNA in situ) PMID:8090221; (TS22, RNA in situ) PMID:34321999
- Cdk7: (TS21, immunohistochemistry) PMID:27411104; (TS23, immunohistochemistry) PMID:27411104
- Cdkl3: (TS27, RNA in situ) PMID:20347982; (TS26, RNA in situ) PMID:20347982; 1 more
- Cdkl5: (TS26, RNA in situ) PMID:15917271; (TS27, immunohistochemistry) PMID:18701457
- Cdkn1a: (TS22, RNA in situ) PMID:34321999
- Cdkn1b: (TS22, immunohistochemistry) PMID:28506232; (TS22, immunohistochemistry) PMID:29791853
- Cdkn2a: (TS22, RNA in situ) PMID:34321999
- Cdo1: (TS22, RNA in situ) PMID:34321999
- Celf1: (TS22, RNA in situ) PMID:34321999
- Celf2: (TS22, RNA in situ) PMID:34321999; (TS22, RT-PCR) PMID:21873192
- Celf3: (TS22, RNA in situ) PMID:34321999
- Celf4 (CUGBP, Elav-like family member 4): (TS22, RNA in situ) PMID:34321999
- Celsr3: (TS25, RNA in situ) PMID:16487141; (TS22, RNA in situ) PMID:34321999; 1 more
- Cemip: (TS22, RNA in situ) PMID:20798045
- Cemip2: (TS24, RNA in situ) PMID:20436479; (TS22, RNA in situ) PMID:34321999; 2 more
- Cenpf: (TS22, RNA in situ) PMID:34321999
- Cep104: (TS22, RNA in situ) PMID:34321999
- Cep120: (TS22, RNA in situ) PMID:34321999
- Cep164: (TS22, RNA in situ) PMID:34321999
- Cep20: (TS22, RNA in situ) PMID:19521500
- Cers2: (TS22, RNA in situ) PMID:34321999
- Cfap418: (TS22, RNA in situ) PMID:34321999
- Cfl1: (TS26, RNA in situ) PMID:16919471; (TS22, RNA in situ) PMID:34321999; 1 more
- Chchd5: (TS22, RNA in situ) PMID:34321999
- Chd3: (TS22, RNA in situ) PMID:30186101; (TS22, RNA in situ) PMID:34321999
- Chd4: (TS24, RNA in situ) PMID:18055048; (TS22, RNA in situ) PMID:34321999; 1 more
- Chd6: (TS22, RNA in situ) PMID:30186101; (TS22, RNA in situ) PMID:34321999
- Chd8: (TS25, immunohistochemistry) PMID:40967226; (TS22, RNA in situ) PMID:30186101; 4 more
- Chga: (TS22, RNA in situ) PMID:34321999
- Chgb: (TS22, RNA in situ) PMID:34321999
- Chka (choline kinase alpha): (TS24, RNA in situ) PMID:15226823
- Chl1: (TS23, immunohistochemistry) PMID:19819308
- Chmp1a (charged multivesicular body protein 1A): (TS22, immunohistochemistry) PMID:30044992
- Chn1 (chimerin 1): (TS26, RNA in situ) PMID:18055048; (TS24, RNA in situ) PMID:18055048
- Chrm1: (TS22, RNA in situ) PMID:34321999
- Chrm3: (TS22, RNA in situ) PMID:34321999
- Chrna4: (TS22, RNA in situ) PMID:34321999
- Chrna7: (TS22, RNA in situ) PMID:34321999
- Chrnb2: (TS22, RNA in situ) PMID:34321999
- Chst1: (TS22, RNA in situ) PMID:34321999
- Chst10: (TS22, RNA in situ) PMID:34321999
- Chst15 (carbohydrate sulfotransferase 15): (TS22, RNA in situ) PMID:34321999
- Chst2: (TS22, RNA in situ) PMID:34321999
- Chst8: (TS22, RNA in situ) PMID:34321999
- Chuk: (TS22, RNA in situ) PMID:34321999
- Churc1: (TS22, RNA in situ) PMID:34321999
- Cib2: (TS22, RNA in situ) PMID:34321999
- Cilk1: (TS22, RNA in situ) PMID:29539279
- Cirbp: (TS22, RNA in situ) PMID:34321999
- Clasp2: (TS22, RNA in situ) PMID:34321999
- Clca2: (TS22, RNA in situ) PMID:21862448
- Clcn4: (TS22, RNA in situ) PMID:34321999
- Clcn6: (TS22, RNA in situ) PMID:34321999
- Cldn3: (TS22, RNA in situ) PMID:34321999
- Clk3 (CDC-like kinase 3): (TS22, RNA in situ) PMID:19521500
- Clmp: (TS22, RNA in situ) PMID:34321999
- Cln8: (TS23, RNA in situ) PMID:15826318
- Clock (clock circadian regulator): (TS22, RNA in situ) PMID:34321999
- Clvs1: (TS22, RNA in situ) PMID:34321999
- Cmtr1: (TS22, RNA in situ) PMID:34321999
- Cnbp: (TS22, RNA in situ) PMID:34321999
- Cnih2: (TS22, RNA in situ) PMID:34321999
- Cnih3: (TS22, RNA in situ) PMID:34321999
- Cnot6l: (TS22, RNA in situ) PMID:19521500
- Cnot9: (TS22, knock-in reporter) PMID:21741365
- Cnp: (TS22, RNA in situ) PMID:34321999
- Cnr1: (TS26, immunohistochemistry) PMID:24469251; (TS24, RNA in situ) PMID:18973587; 3 more
- Cnst: (TS22, RNA in situ) PMID:34321999
- Cntfr (ciliary neurotrophic factor receptor): (TS24, RNA in situ) PMID:20436479; (TS22, RNA in situ) PMID:20436479; 1 more
- Cntn1: (TS22, RNA in situ) PMID:34321999
- Cntn2: (TS22, RNA in situ) PMID:34321999; (TS24, immunohistochemistry) PMID:8089271; 8 more
- Cntn6: (TS22, RNA in situ) PMID:34321999
- Cntnap2: (TS22, RNA in situ) PMID:34321999
- Cntnap5b: (TS23, RNA in situ) PMID:18949514
- Coa5: (TS22, RNA in situ) PMID:34321999
- Col22a1 (collagen, type XXII, alpha 1): (TS20, RNA in situ) PMID:20436479; (TS24, RNA in situ) PMID:20436479; 1 more
- Col2a1: (TS22, RNA in situ) PMID:19521500
- Comt: (TS24, immunohistochemistry) PMID:14614146
- Coq8b: (TS22, RNA in situ) PMID:34321999
- Coro1a (coronin, actin binding protein 1A): (TS22, RNA in situ) PMID:34321999
- Coro1c: (TS24, immunohistochemistry) PMID:15813925; (TS22, RNA in situ) PMID:34321999
- Cotl1: (TS22, RNA in situ) PMID:34321999
- Cox7a2l: (TS22, RNA in situ) PMID:34321999
- Cpap: (TS22, RNA in situ) PMID:34321999
- Cpd: (TS22, RNA in situ) PMID:34321999
- Cplx1 (complexin 1): (TS22, RNA in situ) PMID:20798045; (TS22, RNA in situ) PMID:34321999
- Cpne4: (TS22, RNA in situ) PMID:34321999
- Cpsf6: (TS22, RNA in situ) PMID:34321999
- Cpt1a: (TS22, RNA in situ) PMID:34321999
- Cpxm2: (TS22, RNA in situ) PMID:34321999
- Crabp1: (TS22, RNA in situ) PMID:34321999
- Crb1: (TS22, RNA in situ) PMID:34321999
- Crb3: (TS22, RNA in situ) PMID:34321999
- Creb1: (TS25, immunohistochemistry) PMID:27999124; (TS22, immunohistochemistry) PMID:27999124
- Crebbp: (TS22, RNA in situ) PMID:34321999; (TS22, RNA in situ) PMID:30186101
- Crim1: (TS22, RNA in situ) PMID:34321999
- Crmp1: (TS23, RNA in situ) PMID:16919471; (TS22, RNA in situ) PMID:34321999
- Crtac1: (TS22, RNA in situ) PMID:34321999
- Crym (crystallin, mu): (TS20, RNA in situ) PMID:20436479; (TS22, RNA in situ) PMID:20436479; 2 more
- Cryz: (TS22, RNA in situ) PMID:34321999
- Cryzl1: (TS22, RNA in situ) PMID:19521500
- Csk: (TS25, immunohistochemistry) PMID:41173393
- Csmd3: (TS23, RNA in situ) PMID:21862448; (TS22, RNA in situ) PMID:21862448
- Csnk1e: (TS22, RNA in situ) PMID:34321999
- Csnk1g1: (TS22, RNA in situ) PMID:34321999
- Csnk2a1: (TS22, RNA in situ) PMID:30186101; (TS22, RNA in situ) PMID:34321999
- Csnk2a2: (TS22, RNA in situ) PMID:34321999; (TS22, RNA in situ) PMID:30186101
- Csnk2b: (TS22, RNA in situ) PMID:30186101; (TS22, RNA in situ) PMID:34321999
- Cspg4: (TS22, RNA in situ) PMID:34321999
- Cspp1 (centrosome and spindle pole associated protein 1): (TS22, RNA in situ) PMID:21862448
- Csrnp2: (TS22, RNA in situ) PMID:19521500
- Csrp2: (TS22, RNA in situ) PMID:34321999
- Cstf2: (TS22, RNA in situ) PMID:34321999
- Ctbp2: (TS22, RNA in situ) PMID:34321999
- Ctif: (TS22, RNA in situ) PMID:34321999
- Ctla2a: (TS22, RNA in situ) PMID:21862448
- Ctnna2: (TS22, RNA in situ) PMID:34321999; (TS24, western) PMID:16420439; 1 more
- Ctnnb1: (TS24, RNA in situ) PMID:12130776; (TS24, RNA in situ) PMID:20436479; 5 more
- Ctnnd2: (TS23, immunohistochemistry) PMID:10753311; (TS22, RNA in situ) PMID:34321999; 3 more
- Cttnbp2: (TS22, RNA in situ) PMID:34321999
- Ctxn1: (TS22, RNA in situ) PMID:34321999
- Cuedc2: (TS22, RNA in situ) PMID:19521500
- Cul2: (TS25, RNA in situ) PMID:17974915
- Cul3: (TS22, RNA in situ) PMID:34321999
- Cul5: (TS24, knock-in reporter) PMID:30269386; (TS22, knock-in reporter) PMID:30269386; 2 more
- Cux1: (TS24, immunohistochemistry) PMID:26951672; (TS27, immunohistochemistry) PMID:32839317; 12 more
- Cux2 (cut-like homeobox 2): (TS26, RNA in situ) PMID:15452856; (TS26, RNA in situ) PMID:15238450; 13 more
- Cxadr: (TS22, RNA in situ) PMID:34321999
- Cxcl12: (TS22, RNA in situ) PMID:15661637; (TS23, RNA in situ) PMID:15661637; 2 more
- Cxcr4: (TS23, RNA in situ) PMID:20681075; (TS22, RNA in situ) PMID:21220100; 2 more
- Cxxc5: (TS22, RNA in situ) PMID:27321927
- Cyfip1: (TS26, RNA in situ) PMID:20029941; (TS24, RNA in situ) PMID:9756361; 1 more
- Cyfip2: (TS22, RNA in situ) PMID:34321999
- Cyld: (TS22, RNA in situ) PMID:34321999
- Cyp11a1: (TS26, immunohistochemistry) PMID:14576192
- Cyp17a1: (TS26, immunohistochemistry) PMID:7588260
- Cyp7b1: (TS22, RNA in situ) PMID:34321999
- Cyria: (TS22, RNA in situ) PMID:34321999
- Cyth1: (TS22, RNA in situ) PMID:34321999
- Cyth3: (TS22, RNA in situ) PMID:34321999
- D130043K22Rik: (TS26, RNA in situ) PMID:16600991
- D16Ertd472e: (TS20, immunohistochemistry) PMID:27404227; (TS22, immunohistochemistry) PMID:27404227; 2 more
- D17H6S56E-5: (TS22, RNA in situ) PMID:34321999
- D430019H16Rik: (TS22, RNA in situ) PMID:34321999
- D630045J12Rik: (TS22, RNA in situ) PMID:34321999
- Daam1: (TS23, RNA in situ) PMID:15464228; (TS22, RNA in situ) PMID:15464228; 1 more
- Dab1: (TS26, RNA in situ) PMID:28968791; (TS24, RNA in situ) PMID:15163631; 12 more
- Dab2ip: (TS24, knock-in reporter) PMID:25721469; (TS20, knock-in reporter) PMID:25721469; 3 more
- Dact1 (dishevelled-binding antagonist of beta-catenin 1): (TS22, RNA in situ) PMID:16881060; (TS22, RNA in situ) PMID:34321999
- Dact3 (dishevelled-binding antagonist of beta-catenin 3): (TS22, RNA in situ) PMID:16881060
- Dapk1: (TS22, RNA in situ) PMID:34321999
- Dbn1: (TS22, RNA in situ) PMID:34321999
- Dbndd1: (TS22, RNA in situ) PMID:34321999
- Dbnl: (TS22, RNA in situ) PMID:34321999
- Dbt: (TS22, RNA in situ) PMID:34321999
- Dbx1: (TS24, RNA in situ) PMID:20436479; (TS22, RNA in situ) PMID:20436479; 1 more
- Dcaf7: (TS22, RNA in situ) PMID:34321999
- Dcc: (TS22, RNA in situ) PMID:34321999; (TS22, immunohistochemistry) PMID:36963389; 1 more

Identifier: EMAPA:32711
Parent terms: part of cerebral cortex
